Transcription factor: HOXB9 (homeobox B9)
Species: Homo sapiens
Database: ChEA3 tissue library, ovary
Content: genes co-expressed with the factor in samples of this tissue

Co-expressed genes (300):
LBX1 DDX43P3 LHX8 HGF AC006026.9 RP11-776K3.1 HMGB3P18 MMRN1 HOXB5 RBM17P1 PRSS3P4 PLA2G3 TYRP1 PLPPR3 RIPPLY2 ANO3 CTD-2160D9.1 VMO1 SGCZ CXADRP3 TRBV26OR9-2 AC092013.1 AP000648.6 HOXB6 COLGALT2
FGF21 MEF2B RP11-810K23.10 RPS26P4 HOXC10 CBX8 GLI1 CXXC4 RP11-323I15.3 AC104451.2 CDC42EP5 UBTFL10 CALHM4 HOXB8 SPRY2 ARMC9 NR2F1 PGPEP1L MSRB3 MAB21L2 SYPL2 HOXC6 TEX15 RP11-12A20.12 RP11-494O16.3
GJA1 SOCS2 MAB21L1 RPS4XP3 RP11-669B18.1 DDR2 NES HTR2B FERMT2 CTC-260E6.2 SIX1 MEIOB SHISAL2B CFH FZD8 AC010091.1 PLPP7 ANKRD34A SH3BGR RP11-746P2.3 GNG8 KAZALD1 AC055876.1 FBP2 RP11-328P23.2
CDC50B RBM17P4 ELOVL4 RP11-846F4.11 CTD-2126E3.5 C2CD4C CNNM1 RP11-810K23.9 RP11-485O14.1 BRINP3 AC008694.2 RSU1 TUBB7P DKKL1 POU1F1 SNX18P5 TERF1P2 PWWP2AP1 SATB1 FOXO1B EIF3F SLC10A4 SUN3 HNRNPA1 LIPG
FOXN4 RP11-459D22.1 HNRNPCP2 NF1P8 TBX2 ZAR1 UGT3A2 PEBP1P1 FGFBP3 PSAT1 PCOLCE RP11-17M15.2 RBPMS2 NME4 DLX2 HOXB2 RP11-578F21.10 CYSLTR2 CCR1 SCML2 HBQ1 HNRNPA1P71 LIN28B ARMCX6 HAPLN1
RP5-935K16.2 CCND2 MAP2K6 PRSS16 RP4-706A16.3 NCAM2 RP11-589M4.4 AC243734.1 PBX3 UTF1 OR4K7P RP1-232L22__A.1 RERGL TOMM20P4 RNASEH1P2 CPT1C RP11-666A1.4 GNPNAT1 ARMCX2 GSTM3P1 RNASEH1P1 MTND4P24 GFY EIF3LP2 PAX9
EPOP UCK2 HNRNPA1P4 LINC00265-3P CIMAP1D HOXC8 GPHA2 RP11-746P2.5 SESN2 HNRNPA1P8 PGAP4 RTN2 CGB7 FAM27B YARS1 IGF2BP1 PTH2 AP000647.3 RP13-140E4.1 CYCSP34 PCK2 LMNB1 ATP8B2 HTR1F RPS17P11
SLIT2 LLNLF-173C4.2 DLX1 SALL4 TDRD3 ADAM11 ISL2 MAPK12 RSAD1 AC009477.7 NTF4 PHGDH CTD-2161E19.1 TSEN15 JAM3 ARF4P4 SIGMAR1 ZCCHC3 AC009120.3 CTC-493P15.2 PHB1P9 ARHGAP19 UNC93B2 HSD17B14 BAHCC1
RP11-142L4.3 GHC-602D8.2 HOXB3 SERPINF1 RP11-834C11.12 SLC25A21 CTD-3199J23.6 HNRNPABP1 HNRNPA1P55 HMGB1P13 PTCH1 ZDHHC20P1 RP11-206L10.17 FREM2 RAVER2 FAM171B AARS1 TENM3 HOXB7 LONP1 CCDC8 HBZ SMIM45 NAP1L3 NUTF2P6
POGLUT3 RPSAP63 PFN4 ITPRIPL1 LL0XNC01-240C2.1 LOC102724560 HNRNPA1P67 CNRIP1 EEF2 RDH10 RP11-1134I14.4 METAP1D HMGA1P8 ABCD2 S1PR5 PRKD3 RPSAP72 RCOR2 ANKRD40 OR5AK4P RP11-763B22.11 CTC-398G3.2 TMSB4XP1 DDX42 RPS15AP12
ZNF692 GOLGA8M RP11-392E22.5 HOXC9 ACACA MSX2P1 SPATA45 RP11-157L3.6 LIX1L RP11-578F21.9 LBR RP11-778J16.2 ISL1 PGBDF COX7BP1 CHD1L GTF2H2B HADHA RP11-250H24.2 RP11-251G23.2 SPRY1 FGD1 SLC39A3 TOMM40L GOLM1
CDCA7 TERF1P4 RP11-152F13.10 CENPS-CORT KCTD20 RP11-298I3.5 SHISA7 C16orf86 C1QBP CNTNAP1 PPP1R9B RAB34 ITPKA QPCT PPM1G SELENON ARHGAP11B FHL3 SUMO2P20 HSPA9 PRELID3A LINC01556 RP13-258O15.1 RP11-262H14.11 CPNE7
